Organism: Drosophila melanogaster
Source: FlyEnrichr library GO Biological Process 2018
Set type: genes annotated to a Gene Ontology biological process

Genes (18):
- a5 (antennal protein 5)
- Atg18a (Autophagy-related 18a)
- Atg7 (Autophagy-related 7)
- CG10298 (uncharacterized protein)
- CG10333 (uncharacterized protein)
- CG17917 (uncharacterized protein)
- CG17919 (uncharacterized protein)
- CG30060 (uncharacterized protein)
- CG6180 (uncharacterized protein)
- CG7054 (uncharacterized protein)
- Charon (charon)
- G9a (G9a)
- Lrpprc2 (Leucine-rich pentatricopeptide repeat containing 2)
- me31B (maternal expression at 31B)
- Pebp1 (Phosphatidylethanolamine-binding protein 1)
- Rm62 (Rm62)
- Toll-7 (Toll-7)
- Traf6 (TNF-receptor-associated factor 6)

Gene set: regulation of response to external stimulus (GO:0032101)
